Gene list: klrc3
Organism: Homo sapiens
Source: Harmonizome dataset GeneRIF Biological Term Annotations
Set type: biological term
Association: gene-biological term associations from literature-supported statements describing functions of genes
Measurement: association by literature curation
killer cell lectin-like receptor subfamily C, member 3. Natural killer (NK) cells are lymphocytes that can mediate lysis of certain tumor cells and virus-infected cells without previous activation. They can also regulate specific humoral and cell-mediated immunity. NK cells preferentially express several calcium-dependent (C-type) lectins, which have been implicated in the regulation of NK cell function. KLRC3 is a member of the NKG2 group which are expressed primarily in natural killer (NK) cells and encodes a family of transmembrane proteins characterized by a type II membrane orientation (extracellular C terminus) and the presence of a C-type lectin domain. The NKG2 gene family is located within the NK complex, a region that contains several C-type lectin genes preferentially expressed on NK cells. Alternative splicing results in multiple transcript variants encoding different isoforms. [provided by RefSeq, Jul 2008] (NCBI Entrez Gene Database, 3823)

Genes (2):
- KLRC3 (killer cell lectin like receptor C3)
- KLRD1 (killer cell lectin like receptor D1)
